Gene list: FLT1
Organism: Homo sapiens
Source: Harmonizome dataset KEA Substrates of Kinases
Set type: kinase
Association: substrate-kinase associations from low-throughput or high-throughput phosphoproteomics data
Measurement: association by data aggregation
fms-related tyrosine kinase 1. This gene encodes a member of the vascular endothelial growth factor receptor (VEGFR) family. VEGFR family members are receptor tyrosine kinases (RTKs) which contain an extracellular ligand-binding region with seven immunoglobulin (Ig)-like domains, a transmembrane segment, and a tyrosine kinase (TK) domain within the cytoplasmic domain. This protein binds to VEGFR-A, VEGFR-B and placental growth factor and plays an important role in angiogenesis and vasculogenesis. Expression of this receptor is found in vascular endothelial cells, placental trophoblast cells and peripheral blood monocytes. Multiple transcript variants encoding different isoforms have been found for this gene. Isoforms include a full-length transmembrane receptor isoform and shortened, soluble isoforms. The soluble isoforms are associated with the onset of pre-eclampsia.[provided by RefSeq, May 2009] (NCBI Entrez Gene Database, 2321)
Link: http://www.ncbi.nlm.nih.gov/gene/2321

Genes (2):
FLT1 LDLR
